Organism: Homo sapiens
Source: Enrichr library GWAS Catalog 2025
Set type: genes mapped to variants associated with a trait
Resource: https://www.ebi.ac.uk/gwas

Genes (14):
- PSRC1 (proline and serine rich coiled-coil 1)
- MS4A4E (membrane spanning 4-domains A4E)
- SCARB1 (scavenger receptor class B member 1)
- APOC1 (apolipoprotein C1)
- VMP1 (vacuole membrane protein 1)
- APOE (apolipoprotein E)
- GCKR (glucokinase regulator)
- SORT1 (sortilin 1)
- CELSR2 (cadherin EGF LAG seven-pass G-type receptor 2)
- LDLR (low density lipoprotein receptor)
- ZPR1 (ZPR1 zinc finger)
- CETP (cholesteryl ester transfer protein)
- APOB (apolipoprotein B)
- PLA2G7 (phospholipase A2 group VII)

Set: LIPOPROTEIN-ASSOCIATED PHOSPHOLIPASE A2 ACTIVITY AND MASS
